uroepithelial cell line
Homo sapiens, Harmonizome dataset TISSUES Text-mining Tissue Protein Expression Evidence Scores

Set type: tissue
Association: protein-tissue associations from automated text-mining of biomedical literature
Measurement: association by text-mining

Genes (102):
ELAVL3, SLC16A11, AS3MT, HEMK2, KAT8, LUC7L3, C1QTNF6, BAIAP2L1, EDIL3, RSF1, MAP1LC3B, PRSS8, AK3, ACSL5, UPK1B, HLA-A, MCRIP2, KRT6A, GCAT, CD82, MT1X, SLC39A8, TACC3, TERT, TGFBR3,
LGALS13, MT1E, SRPRA, BAIAP2, BECN1, GPR55, SFRP5, UPK2, WNT5A, OSGEP, IL1R2, ABO, CDH1, ENO1, ATG12, CXCR1, PTGS2, PPP1R15A, MTSS1, MRI1, MT3, UPK3A, CXCL8, FGFR3, DUSP1,
ACOX1, HRAS, KRT7, TP53, DAP, ACSL1, HSPA4, DAPK1, CXCR2, KRT16, MAP4, MT2A, RNGTT, IDO1, SERPINA2, TK1, CXADR, PDCD6IP, CDKN2A, IL6, CCNB1, ZEB2, RARB, ZHX2, EIF2AK3,
HMBS, IL1A, EGFR, ATG7, SFRP1, SELE, FGF1, LAMP2, ATF6, JUN, FHIT, ATG5, FOSL1, JUND, PLA2G4A, RASSF1, KAT5, FOSB, PARP1, HSPA8, NFE2L2, MIF, STAT3, SOCS3, MMP14,
SRC, KNG1
